Curated Gene Ontology annotations of one organism
Evidence codes: ISS sequence or structural similarity

NADH dehydrogenase (ubiquinone) activity (molecular function, GO:0008137)
- MT-ND4L (NADH-ubiquinone oxidoreductase chain 4L): enables, ISS

extracellular region (cellular component, GO:0005576)
- BDNF (Neurotrophic factor BDNF precursor form): located in, ISS

mitochondrial inner membrane (cellular component, GO:0005743)
- MT-CYB (Cytochrome b): located in, ISS
- MT-ND4L: located in, ISS

respiratory chain complex I (cellular component, GO:0045271)
- MT-ND4L: part of, ISS

Organism: Helarctos malayanus
